# ZNF586 (zinc finger protein 586)

Organism: Homo sapiens
Source: ChEA3 tissue library, upper GI
Content: genes co-expressed with the factor in samples of this tissue

Co-expressed genes (300):
PTH, RP11-427P5.2, MTND5P27, RP11-249L21.4, CTC-360G5.8, CBLN4, TBC1D3D, RPL12P42, CCL3P1, RPSAP11, SULT6B1, FAM110D, TAS2R63P, RP11-368M16.3, BTF3P10, FKRP, GAPDHP40, ZDHHC4, AQP7, OSTCP1, CDADC1, SLCO4C1, RPL36P2, RP11-6L6.2, USP13,
EBAG9, DTD2, RPL13AP17, SYCE2, EXOC5P1, NEK4, CYP7B1, CYYR1, H2BC15, FBXW8, SLC26A10P, SPAAR, RP11-543E8.2, RPS20P4, RP11-494K3.2, AC092881.1, RPL5P29, SMIM11, PPIEL, FDXACB1, LRP4, ANAPC10P1, DPP8, PSPC1, MEI4,
STK10, METAP1D, MRPS14, RPL13AP6, RPL9P2, RP11-1099M24.8, PPIAL4E, VN1R2, HPR, MSTN, RP11-79P5.10, RP5-837I24.5, RP11-621K7.1, LINS1, CENPW, RP11-366M4.11, HMGN2P15, HMGB3P22, GYG1, GOLGA8VP, RPL21P116, GMPR2, GTPBP10, MAP3K12, RP1-102E24.1,
RPS23P7, NSUN6, SH3BGR, FTCD, RP11-941H19.1, FAM156A, RP4-796I17.5, NME1-NME2, ZNF341, MSMB, HOXC6, RP11-366I13.3, CFL1P1, C2CD4C, RP11-244H3.4, WASHC1, GPC6, RP11-234A1.1, LRRC24, AC012066.1, TTC4, TESK2, XXBAC-B33L19.15, RP11-33B1.1, SULT1E1,
RO60, TTI2, ZNF608, OXER1, TBKBP1, PPAT, LRFN5, COX20, RPL18AP8, RP11-401L13.4, MND1, RP4-612B15.2, NCOR1P1, RPL10AP1, TERF1P5, AC243756.1, RFT1, TMEM50A, RPS29, ADAM1B, TUBG2, RP11-364B6.2, SNAPC5, RP11-574K11.31, DISC1,
RP11-747I9.1, GEN1, SPACA1, SMURF2P1, FAM156B, CTA-85E5.6, CLNS1A, RP11-15B24.5, RRP7BP, FAM209A, BTF3P7, EFL1, RP11-401E9.3, H2BC14, MTMR3, SEPTIN1, CCSAP, KRT8P30, ZNF555, AVPI1, RP11-56H7.2, RP11-470B22.1, COA5, BMS1P12, RP11-526D8.11,
NLGN1, CTD-2509G16.1, YPEL5P2, RP11-777B9.1, AC093716.1, TMED11P, L34079.2, TMEM176B, HNRNPH1P1, SLC2A10, CTD-2015H6.2, P2RY1, C19orf53, TBC1D3F, JMJD1C, AC092798.2, PAGR1, OPRL1, FANCB, RP11-491H9.3, SMPDL3B, HNRNPA1P37, GATD3, CENPI, AK3,
NSF, LARP7P3, CTD-2027I19.2, AC008171.1, CTD-3233P19.7, NUP50, PLGLA, DYRK2, RP11-419L20.2, SPDYE5, SRPK2P1, SLC16A4, SPRN, BTD, CCDC32, GPS2, ZFP62, TACR3, TANC1, FAUP1, RP11-64C12.3, ATP5MC1P7, PAQR7, ANKRD61, CAPN6,
RP11-400K9.1, SLC6A4, B3GNT9, RBM8A, KRT8P40, ZNF596, KRT18P25, NEURL2, RP11-203I16.7, FAR1P1, RPL23AP59, ARSB, RP11-335G20.7, F2RL3, DUX4L50, HYAL3, GCGR, UBE2V1, MCTS1, KCNK15, OVOS2P, RP11-134G8.6, GNB5, POU5F1B, ZKSCAN7,
DEFB109A, TRAM1L1, SYNJ2BP-COX16, ZNF525, TMEM126A, RP11-512F24.1, SMG1P6, TIMM23B, CLLU1, ANGPT4, ZRANB3, RP11-1029M24.1, ANKMY2, MED8, E2F3P2, PHB1P19, SLC67A2, ISL2, PRSS2, EXOSC8, MSTO1, RP11-432B6.3, BMS1P4, HNRNPDL, AC074117.13,
NPHS1, GXYLT1P4, STIMATE-MUSTN1, RP11-114H23.3, AC005176.2, CCDC149, FOLH1B, IGSF1, RP11-131K17.1, SLC25A28, SRRD, FGF2, CENPM, MTMR10, CCDC6, TMSB4XP4, DENND1B, RP11-75A9.3, BTN2A1, CEP295, PMS2P1, RPL23AP85, ACSS3, SLC6A12, ZNF876P,
RPL3P1, MAN2B2, ZNF221, ANKRA2, ZNF845, RP11-211N8.3, AC254944.1, R3HDML, PEAR1, CDK8, CRNKL1, SLC35B3, GPC3, ANKRD20A18P, MMRN2, NBPF8, HPS5, ZCCHC7, TTLL9, IGLL3P, FABP2, MYOM3, RP11-343C2.7, RP11-211G3.2, GALNT11
